microRNA: gga-miR-19a-3p
Species: Gallus gallus
Database: miRDB v6.0
Method: targets predicted by MirTarget, scored from 50 to 100; a score above 80 is most likely real

Predicted targets, score 80 to 90 (253):
ABCB9, ABHD17C, ABR, ACAA1, ACER2, ACOT9, ADNP, AGO1, AGTPBP1, AGTR1, ANKIB1, ANXA7, APLF, ARFGEF1, ARHGAP11B, ARHGEF5, ARRDC3, ATP12A, ATP2C1, AUH, B3GALT6, BCL7A, BEND4, BET1L, BICDL1,
BTG1, BTG2, C16orf52, C2CD5, CBP3B4A, CCDC6, CCDC9B, CCM2, CDC42BPA, CDS1, CELF1, CEP55, CHST1, CLCN6, CNNM2, COBLL1, COL9A3, CPEB3, CRB1, CREBRF, CXCL12, DDHD2, DENND10, DENND4C, DESI2,
DIP2A, DMTF1, DOCK10, DTNA, EAF2, EGLN3, ELK3, ELL2, ENTPD2L, EPC2, EPS15, ERRFI1, FAM102A, FAM107A, FAM117B, FAM180A, FHIP2A, FHL2, FOXF2, FOXP1, FOXP2, FOXRED2, FRS2, FUT9, FZD6,
GAREM1, GCC2, GLCCI1, GPR12, GRAMD1B, GRM3, GSKIP, GTF2H1, HIP1, HNRNPLL, HOMER2, HPRT1, HS3ST4, HTR4, IFFO2, IL15, IL1RAP, ITGB5, JAZF1, KATNBL1, KAZN, KBTBD8, KCNB2, KCNH5, KCNH6,
KCNT1, KIAA1328, KIAA2013, KIF13B, KLF7, KLHL20, KRAS, L3MBTL3, LIN9, LIPA, LOC426615, LOC427973, LOC428824, LOC772096, LONRF3, LPO, LRRC8D, LSM12, LYPD1, MAMDC2, MAP2K3, MAP3K9, MAP4K3, MAPK4, MAT2B,
MED13, MED26, MEF2A, MFAP3L, MIOS, MKRN4P, MLK4, MPZL1, MSI2, MTCH1, MTF1, MTMR10, MXD4, MYCL, MYCN, NAALADL2, NANP, NEK7, NFATC1, NFRKB, NOL4, NOS2, NPTN, NR3C2, NSF,
NSFL1C, NT5DC3, OTUD1, OXSR1, PAPD4, PCDH10, PCYT1B, PDC, PDCD6, PDIK1L, PEX5L, PGM2L1, PHF12, PHF14, PITPNC1, PITPNM2, PKN3, PKNOX1, PLEKHJ1, PLXNA1, PLXNA4, PPARA, PPIF, PPP2R5E, PREX2,
PRKACB, PRKAR2A, PRKCZ, PRKX, PRR16, PTPN3, PUM2, RAB1B, RACGAP1, RAF1, RAP1A, RASGEF1C, RBM20, RBM25, RBMS3, RBSN, RELCH, RFX4, RHBDL1, RNF11, RNF145, RSPH10B, RTN1, RUNX3, RXFP1,
SAMD4A, SAPCD2, SCLT1, SETD6, SFMBT1, SLC25A24, SLC35D1, SLC35G1, SLC7A7, SLF2, SLMAP, SNAP47, SOX5, SPATA2, SPATA22, SPDL1, SPSB1, ST18, ST3GAL5, STAM, STK26, STOX2, STRN, STRN3, SULF2,
SYBU, SYNJ2BP, TAB3, TBX22, TESK2, TFEC, TLL1, TLN2, TMCC3, TMEM106B, TMEM125, TMEM154, TPPP, TUSC1, TXNRD1, UBE2D2, UBR2, ULK2, USP12, USP6, VAMP1, WASF3L, WDFY3, WFIKKN2, WNT7A,
YPEL5, ZNF367, ZNF516

Predicted targets, score 90 to 100 (247):
ABHD4, ACP2, ADAM22, ADGRL2, ADIPOR2, AFTPH, AKAP1, ALPK2, ANO1, ARFIP1, ARHGAP12, ARMC8, ARRDC4, ASXL2, ATG16L2, ATP10A, ATXN1, ATXN7L1, BARD1, BCAT1, BICD1, BMP3, BMPR1A, BMPR2, BMT2,
BRWD3, BTBD6, BTF3L4, C1GALT1C1, C3orf70, C9orf72, CAB39, CACNA1C, CACUL1, CADNL, CAST, CBLB, CBS, CBX7, CCNL1, CCSER1, CEP120, CEP350, CETN2, CHIC1, CLOCK, CNKSR2, CNOT4, CNOT6, CNOT6L,
CNTFR, CSMD1, CTHRC1, DDX3X, DENND6A, DGKQ, DHRS13, DLG5, DNAAF9, DNAJA2, DNAL1, E2F8, EDNRB, ELOVL5, ENC1, EPHB2, EPHX3, EPN2, EXOC6B, FAM69A, FAM76B, FBXO28, FBXO32, FBXO48, FBXO8,
FGF6, FXR1, G3BP2, GAB3, GABRA1, GALNT12, GAS7, GNA12, GPCPD1, GPR137C, GPR6, GRB10, GRIN2A, GRTP1, GSC, GTF2A1, GULP1, HBP1, HCFC2, HHIP, HIPK3, HOMER1, ID2, IFNAR1, IFNKL1,
IKZF5, INO80, JAKMIP2, KBTBD3, KCNA4, KCNS2, KIAA1549L, KIF3A, KLF10, KLF13, KLHL11, KNG1, KPNA6, LBR, LGALSL, LNPEP, LOC101747587, LOC769510, LONRF1, LRCH2, LRIG1, LRIG3, LRP2, MAGI2, MAML1,
MBNL2, MBNL3, MCF2, MECOM, MEMO1, MFSD4A, MFSD6, MICAL2, MKL2, MORF4L1, MSRB3, NAPB, NBEAL1, NF1, NKAIN3, NPAS2, NPAS3, NRBP1, PDCD1LG2, PDXDC1, PDZD2, PHTF2, PI15, PIGG, PIK3CB,
PIK3R3, PNRC1, PPP1R12A, PPTC7, PRC1, PRICKLE2, PSAP, PTPRG, QKI, RAB18, RAB33B, RAB8B, RABGAP1, RAD23B, RAP1B, RAPGEF2, RASSF2, RBBP8, RBMS1, REST, RGL1, RHOB, RIN2, RNF111, ROR1,
RORA, SATB1, SBF2, SCN4B, SCYL2, SDC1, SEC61A2, SEPTIN7, SGK1, SH3D19, SH3GLB2, SH3KBP1, SHCBP1, SIN3B, SKIDA1, SLC24A3, SLC25A29, SLC25A6, SLC26A5, SLC29A3, SLC35F1, SLC37A1, SLC6A11, SLC9A2, SLC9A6,
SMARCA2, SMARCD2, SMURF1, SMURF2, SOCS1, SOCS3, SOCS5, STK17B, STX11, SUZ12, SYT1, TAF4, TAOK1, TBC1D8, TBCEL, TC2N, TENM1, TFCP2L1, TGIF1, THBS1, TMCO3, TMEM65, TNFAIP3, TNRC6C, TSHZ3,
UBE2R2L, UBL3, UBXN2A, USP33, VPS37B, VPS39, WDR20, WDR44, WDR45B, WDR62, WNT16, WWP1, XK, XKR6, ZBTB18, ZC3H12B, ZFP91, ZFYVE9, ZMYND11, ZNF521, ZNF827, ZNHIT6

Transcript models since retired from RefSeq, score 80 or more (365):
XM_015293014, XM_015290495, XM_015278958, XM_004945923, XM_004945922, XM_004949132, XM_015285326, XM_015288805, XM_015283514, XM_004941065, XM_015287902, XM_416886, XM_015284964, XM_015280178, XM_015276555, XM_015275736, XM_015293028, XM_015294376, XM_015285367, XM_015285321, XM_015283110, XM_415449, XM_004937731, XM_015278254, XM_015280167,
XM_015293037, XM_015291330, XM_015291650, XM_004949286, XM_004938485, XM_015278255, XM_015276045, XM_015280182, XM_015279310, XM_015286498, XM_015282845, XM_004942764, XM_004943504, XM_015280179, XM_414420, XM_015280448, XM_015302302, XM_004937723, XM_015278887, XM_015284966, XM_015283511, XM_015293035, XM_015282122, XM_015291913, XM_015293116,
XM_015286434, XM_015285396, XM_015286485, XM_004938484, XM_015294823, XM_015296182, XM_015281430, XM_015285322, XM_015285324, XM_015293023, XM_015302447, XM_015278746, XM_015275742, XM_015291720, XM_015296170, XM_015289456, XM_015291670, XM_015291664, XM_416924, XM_015296168, XM_015284574, XM_004949281, XM_015291675, XM_004937324, XM_004944731,
XM_015277927, XM_015294808, XM_015275747, XM_015296171, XM_015291907, XM_015287892, XM_015286643, XM_015286441, XM_015284841, XM_015284982, XM_015283921, XM_015274443, XM_015280443, XM_015296183, XM_015275740, XM_004936967, XM_015277246, XM_015278249, XM_415120, XM_015299096, XM_015283510, XM_003641852, XM_015291331, XM_015290942, XM_015280444,
XM_015286598, XM_015289626, XM_015285323, XM_015294274, XM_015291708, XM_015275962, XM_015280168, XM_004938487, XM_416699, XM_015291332, XM_015291624, XM_015280154, XM_015278247, XM_004945538, XM_015279534, XM_015286464, XM_015296180, XM_015277926, XM_015287271, XM_015275735, XM_015282623, XM_015295900, XM_015275746, XM_015293026, XM_015293019,
XM_004937722, XM_015294275, XM_015291625, XM_015279004, XM_015274407, XM_015293032, XM_015293039, XM_015275744, XM_015274385, XM_004935286, XM_015296177, XM_015276113, XM_004947264, XM_015274396, XM_015288991, XM_015280165, XM_015287771, XM_015286433, XM_015293036, XM_015278844, XM_015286657, XM_015302540, XM_015276326, XM_001233410, XM_015278243,
XM_015282121, XM_015292936, XM_015282814, XM_015277501, XM_015293020, XM_015293033, XM_015293121, XM_015282378, XM_015284971, XM_015278728, XM_015286383, XM_015296178, XM_015274411, XM_004945099, XM_015278775, XM_015282080, XM_015288799, XM_015280152, XM_004945071, XM_015293018, XM_015284959, XM_015286042, XM_015277502, XM_015274431, XM_015291334,
XM_015275518, XM_015294029, XM_004945308, XM_015293038, XM_015278888, XM_015293118, XM_015275741, XM_420892, XM_015276328, XM_004949285, XM_015275614, XM_015290701, XM_015283520, XM_015290670, XM_421333, XM_004940823, XM_015296173, XM_004949282, XM_015285365, XM_015274382, XM_015286507, XM_015277974, XM_015286869, XM_015275613, XM_004935074,
XM_015286578, XM_015275780, XM_015280169, XM_015279761, XM_015286870, XM_015276330, XM_015278889, XM_015286473, XM_015280196, XM_015295439, XM_004941208, XM_015280177, XM_015283508, XM_015296167, XM_015286510, XM_015286046, XM_015279752, XM_015285328, XM_015286633, XM_015288323, XM_015300937, XM_015278248, XM_015274440, XM_015283512, XM_015302242,
XM_003642123, XM_004937725, XM_015284965, XM_015280446, XM_015280157, XM_015290941, XM_015296176, XM_015278895, XM_015292118, XM_015286512, XM_015274425, XM_015278701, XM_015280166, XM_004935577, XM_015277475, XM_004937167, XM_004935284, XM_003641125, XM_015293022, XM_015299768, XM_015291327, XM_015282271, XM_422352, XM_015274401, XM_015286547,
XM_015287456, XM_015298628, XM_015277684, XM_015279309, XM_015289942, XM_015283399, XM_015277498, XM_015276556, XM_015286809, XM_015280175, XM_015297052, XM_015289356, XM_015290698, XM_015286652, XM_015285325, XM_015297820, NM_001012585, XM_015291638, XM_015290496, XM_418589, XM_015275474, XM_015280450, XM_004938492, XM_015290497, XM_015288813,
XM_015288992, XM_015282118, XM_015275131, XM_004938514, XM_015274436, XM_004945080, XM_015279565, XM_015294047, XM_015291647, XM_003640755, XM_015286558, XM_015297054, XM_015278687, XM_015280180, XM_015279311, XM_420549, XM_015274392, XM_015295220, XM_015293258, XM_015285327, XM_015286513, XM_015296867, XM_015299023, XM_015280488, XM_421732,
XM_015286384, XM_015293030, XM_004949280, XM_015284967, XM_015279308, XM_004949283, XM_015283509, XM_015300914, XM_015283627, XM_414141, XM_004936550, XM_424470, XM_015289467, XM_422058, XM_015286808, XM_015290892, XM_015297051, XM_015288348, XM_015293034, XM_004938491, XM_015276619, XM_004941529, XM_015286871, XM_015283108, XM_015286607,
XM_015296172, XM_015286581, XM_015293025, XM_015290700, XM_015289608, XM_015288794, XM_015276637, XM_015296185, XM_015281142, XM_015288976, XM_015286063, XM_015280445, XM_015292337, XM_015284730, XM_015278253, XM_417326, XM_015297586, XM_015297549, XM_015294188, XM_015289358, XM_015278246, XM_015293027, XM_015275963, XM_015297001, XM_015295215,
XM_015278245, XM_015285813, XM_015277301, XM_015286584, XM_015291329, XM_015281140, XM_015276553, XM_015297420, XM_015282815, XM_015275967, XM_015292021, XM_015283515, XM_015288349, XM_015296484, XM_015278533
